developmental and epileptic encephalopathy 69
Xenopus tropicalis, Alliance of Genome Resources disease annotations

A developmental and epileptic encephalopathy characterized by early-onset refractory seizures, hypotonia, and profoundly impaired development that has material basis in heterozygous mutation in the CACNA1E gene on chromosome 1q25.3.

Identifier: DOID:0112205
Synonyms: CACNA1E-RELATED CONDITION; DEE69; early infantile epileptic encephalopathy 69; EIEE69
Parent terms: is a early infantile epileptic encephalopathy; is a autosomal dominant disease; is a developmental and epileptic encephalopathy
Evidence codes: IEA electronic annotation

Associated genes (1):
- cacna1e (calcium channel, voltage-dependent, R type, alpha 1E subunit): implicated via orthology, IEA based on CACNA1E (Hsa)
